GNF-PF-1852
Homo sapiens, DGIdb

Targets (11):
- ABCB1 (ATP binding cassette subfamily B member 1): DTC
- APEX1 (apurinic/apyrimidinic endodeoxyribonuclease 1): DTC
- CTNNB1 (catenin beta 1): DTC
- HTT (huntingtin): DTC
- KDM4E (lysine demethylase 4E): DTC
- MAPT (microtubule associated protein tau): DTC
- POLB (DNA polymerase beta): DTC
- POLH (DNA polymerase eta): DTC
- POLI (DNA polymerase iota): DTC
- POLK (DNA polymerase kappa): DTC
- THRB (thyroid hormone receptor beta): DTC
